Transcription factor: Hivep3 (human immunodeficiency virus type I enhancer binding protein 3) (part 2 of 3)
Species: Mus musculus
Database: TFLink, small- and large-scale evidence

Targets, continued:
Ccdc170, Frg2f1, Tmem87a, Trp53rkb, Vezt, Eif2b5, C1ql4, Trim46, Fhip2b, Ap3m2, Gdi2, Rnpepl1, Shroom2, Irag2, Tmem161a, Rhcg, Rad23b, C1galt1, Slc35h1, Rara, Clybl, S100a3, Eif1a, Gon7, Rgs2,
Fermt2, Pigu, Zbtb41, Ciz1, Ift81, Ptbp1, 2310009B15Rik, Slc23a2, Efnb2, Ddx10, Nsf, Mfsd11, Rgs16, C1qtnf1, Rap1gap, Dda1, Coa5, Isg20l2, Adamts19, Gatb, Stambpl1, Dnmt3b, AI987944, Nsmce2, Shc1,
Entr1, Lxn, Pid1, Rhobtb2, Clip2, Klf2, Ei24, Gm16253, Ccdc6, Mus81, Coro7, Msantd2, Phykpl, Pcgf5, Aifm2, Smpd3, Rab2b, Rrp36, Hspbap1, Creld2, Pxmp2, Prrg3, Mre11a, Dpysl3, Stk17b,
Ube2l6, Dvl1, Supt5, Wdr76, Lage3, Drd4, Otulin, Col4a6, Coq4, Zfp703, Fbxw7, Arhgef18, Rasa4, Zfp575, Pola2, Zfp612, Trp53inp1, Ddit4, Rufy1, Pithd1, Tmem129, Cirsr, Pfdn4, Mtres1, Ptpn11,
Kcnh6, Galnt3, Zbtb49, Phf12, Zbtb7c, Cadm2, Kif9, Mrps14, Zfp385c, Cfl2, Umad1, Cecr2, Arid3a, Lypd6, Pom121, Mrm3, Dusp1, Gfra4, Heatr5b, Snrnp70, Copg2, Dynlt1, Flot1, Ppp1cc, Mideas,
Nip7, Atp6v0a1, Ralgapb, Acot11, Iqsec1, Plcb1, Ushbp1, Atp6v1f, Ptpn13, Vmac, Klhdc3, Polk, Lsm3, Mnt, Eapp, Dctd, Klf17, Ppp3cb, Utp25, Fos, Zfyve1, Pcbp3, Rflnb, Ago2, Cdc50a,
Lonp1, Fpgs, Tmem177, Vamp4, Arhgap8, Fign, Peds1, C2cd4c, Arrdc2, Tigd5, Sgta, Ncapd2, Dcn, Stxbp4, Zfp382, Bag3, Unc93b1, Rcbtb2, Dcaf13, Ank, Zcchc24, Chsy1, Ttc9b, Tmem33, Ttk,
Cep126, Mlf1, St6galnac4, Sh2d3c, Nfia, Styxl1, Gmds, Npm3, Plcb2, Hexim1, Mrpl16, Pias4, Serpinb9b, Grhl2, Taf6l, Tmem42, Kif3b, Tut1, Atp9a, Gm5148, Kcnj11, Ctxn2, Qdpr, Psma7, Ftsj3,
Entrep3, Dennd4b, Mkrn3, Pias3, Zfp54, Zfp821, Skap2, Actn3, P4htm, Vps26b, Polr2e, Rap1a, Gpc4, Stk10, Reep3, Tle4, Tpra1, Tcea2, Stk11, Zfand5, Abhd10, Col8a1, Polh, Slc44a4, Csnk2a2,
Ada, Raly, Nacc1, Zfp786, Rpl29, Kcnh4, Osbpl9, Smdt1, Cnot8, Pagr1a, Emc10, Rspry1, Fus, Phox2a, Mief2, Sycp2, Slc6a1, Jup, Akirin2, Npc1, Pde4a, Cdc42bpa, Ybx2, Pkdcc, Spsb4,
Got1, Sec22b, Calm2, Nadk, Ptprd, Zfp407, Aktip, Bmp8b, Mat2a, Pus3, Egflam, Reep4, Arpc2, Med22, Rbks, Rfxank, Taf4b, Ccdc12, Ythdf3, Ndc80, Wdfy1, Usf2, Timp1, Gpr160, Kat6b,
Hoxc13, Ecscr, Hmgb1, Psma1, Glud1, Amdhd2, Serpinb8, Kpna3, Slc35f2, Uhrf2, Foxk1, Reep5, Lox, Vill, Ergic2, Nrbf2, Ptpru, Akap1, Tet2, Tcf19, Lmf2, Trim44, Zbtb3, Iqcg, Rbpj,
Ptgr3, Timm9, Il7, Cd109, Rtf2, Dtwd1, Hsd3b7, Cd320, Itgb4, Dgat2, Ino80d, Immt, Cnbp, Ctnnal1, Fip1l1, Pelo, Pum2, Mpv17l2, Gstm5, Ncbp2, Iscu, Itpka, Gsto1, App, Pced1b,
Wdr41, Fem1a, Evl, Tacc2, Wnk2, Nectin1, Rbpms, Taz, Nek3, Map7, Cnot12, Mfsd6l, Vwa5a, Ttc13, Ripply3, Dlgap4, Trmt1l, 4930579F01Rik, Mmd, Bbc3, Mtarc2, Fbl, Tubb3, Foxq1, Usp27x,
Irx2, Btbd10, Atf1, Tmprss12, Safb2, Bsx, Zmym5, Adat3, Mfsd12, Esrra, Icam4, AU040320, Borcs7, Cipc, Nemp2, Mapk13, Dstn, Suco, Fxn, Mpg, Adamtsl3, P3h1, Agpat2, Ube2g2, Zfp267,
Rtel1, Echdc2, Gstt2, Gprasp1, Rubcn, Akap13, Lsr, Coro1b, Riok3, Klhl10, Pdzk1, Dram1, BC034090, Ap3s1, Ldlrap1, Ppm1j, Dars1, Syne1, Mrps10, Cep41, Cspp1, Disp2, Raver1, Adamts10, Zscan2,
Cpap, Rpl11, Pfdn2, Gpr162, Fastkd1, Fem1b, Hip1r, Ikbkg, Prpf39, Cdc42ep4, Cert1, Morn1, Spats1, Topaz1, Mef2c, Slc9a2, Nppb, Foxn3, Abcg8, Prkca, Nynrin, Syne2, Map4k2, Zkscan6, Rrm2,
Atr, Trim14, Foxn2, Epb41l3, Cyth1, Gtpbp3, Msc, Pls1, Helb, Ppp3r2, Xrn1, Rapgefl1, Ppp2r3a, Dock7, Trps1, Usp30, Bglap3, H2ac13, Pomgnt1, Celf2, Tatdn2, Zfp365, Cnot6l, Rras, Acat3,
Uqcc2, Ube2k, Samd5, Smg1, Hs2st1, Xk, Cyb561d2, Memo1, Ilrun, Mapk8ip3, Zfp809, Slc9b1, Atosb, Uaca, Armcx4, Prdm15, Mars1, Cdkl1, Rlf, Ninl, Swi5, Tmem132e, Rps18, Efna1, Sec11c,
Mnmip1, Cbll1, Sema6c, Gatd1, Usp9x, Cnksr3, Kcnk7, S1pr2, Hpcal1, Gatd3a, Kifc1, Sv2b, Psmd8, Edrf1, Chmp4c, Dapk3, Cdkl2, A330017A19Rik, Itprip, Tars2, Fgfrl1, Nt5e, Sfrp1, Il3ra, Gabrb1,
Plek, Efcab9, Uncx, Fbln2, Foxj3, Slc12a8, Ivd, Fbln1, Diras2, Asrgl1, Esyt3, Inpp5e, Tjp3, Pias2, Ttc39d, Sec23a, Ndufaf5, Rgs9bp, Gm20441, Mtfr1, Lrrc66, Mest, Syndig1, Mettl2, Ppp1r3e,
Klhl8, Ankrd26, Acot8, D630045J12Rik, Tnfrsf9, Dbndd1, Trappc6b, Cdkn1b, H1f5, Plekhm2, Kpna2, Srek1ip1, Hsd17b11, Gpr153, Rab11b, Fnbp1, Srfbp1, Ubald2, Fbh1, Vash2, Tmem170, Hagh, Samd1, Cand1, Prdm2,
Stox2, Per1, Tnfrsf13c, Med6, Rpl12, Tex15, Mgst2, Bap1, Yju2b, Rhbg, Jak3, Lyrm4, Aagab, Asns, Acsl4, Ccnj, Rmc1, Atp5pd, Gm10961, Mtus2, Gpr137, Efhd2, Ppih, Morf4l2, Ank2,
Pacs2, Slc12a5, Kat7, Mrpl30, Nbr1, Dmkn, Fhdc1, Sdcbp, Zfp622, Pcbd1, Kif7, Gdf1, Plekho2, Sgms2, Dsn1, Mccc1, Ercc5, Faf1, Tmem167b, Fblim1, Pitpnm2, Slc1a6, Tc2n, Hmbox1, Aqp5,
Dmrtc2, Lzic, Zfyve27, Traf3, Tsc22d1, Baz2b, Zfr2, Mtcl2, Acad11, Zc3h12a, Nrep, Nol12, Napb, Rab3d, Samtor, Nmd3, Mrps33, Preb, Selenoh, Tmem115, Rbm47, Nectin2, Pofut1, Lancl1, Tango6,
Nme3, Ccdc162, Slc16a6, Arl4a, P4ha3, Gm10644, Nucleolin, Depdc7, Lgals8, Paqr5, Prkch, Rnf185, Papln, Prr23a2, Tom1l2, Fgf20, Pum1, Trib1, Bcl2l11, Wnt3a, 1700003F12Rik, Derpc, Mxra8, Med17, Plekhg5,
St6galnac2, Plekha8, Slc27a3, Dlgap1, Kmt2b, Cep85, Rab11a, Plekha7, Zxdc, Synj1, Cacna1c, Lpar2, Alkbh2, Hspb6, Cenpu, Slc5a6, Calb2, Ccdc57, Rpl14, Unc50, Prcp, Gemin4, Aldh1a3, Fancd2, Lamtor4,
Baiap2l2, Rnf139, Ska3, Tmeff1, Caprin1, Atl3, Vezf1, Ankrd34b, Lamtor2, Ccdc28b, Eno1, Krtdap, Znrf1, Hsf2bp, Hic1, Rnf168, Cish, Rangap1, Kifc3, Cdcp1, Coq3, Cdkn1c, Enoph1, Zfp644, Rab5b,
Leo1, Mrps18a, Prrx2, Cblc, Pef1, Fabp5, Txndc5, Sntb1, Nat3, Rbck1, Nop58, Mib2, Tdrd1, Lama1, Dip2c, Trmu, Oip5, Rnf145, Sf3b6, Rnf8, C1galt1c1, Dchs2, Gm28434, Prkrip1, Med26,
Exosc10, Pros1, Gm10715, Mrps23, Tstd2, Lrrc31, Urb2, Igf2bp1, Fam90a1b, Fscn1, Shank2, Mvk, Klhdc2, Zglp1, Cyfip2, Dpcd, Tle2, Six5, Mcrs1, Chpf, Smad4, Nedd4, Septin1, Mrpl10, Osmr,
Phb2, Elmod1, Wnt2b, Arl4c, Lrig1, Ankrd44, Mthfd1l, Ccno, Wdr83, Narf, Wtap, Hmbs, Zfp1, Rnf19a, Gosr2, Zfp787, Tyw5, Srsf11, Fam114a2, Msrb1, Ints14, Zmym6, Rasgef1a, Gm17387, Magi3,
Aim2, Ctsw, Ap1s1, Gpr176, Gmip, Ppp4r4, Adgrg6, Wdfy2, Arl5a, Kcp, Mcrip2, Vamp1, Qsox1, Crispld2, Trmt44, Eif4b, Socs2, Abat, Tmed6, Depp1, Plekhf2, Sec14l1, Slc52a3, Ptrh1, Fbxl9,
Pdlim7, Kcng2, Tsg101, Glrx2, Zdhhc24, Zfp618, Krt8, Ehd4, Nprl2, Lrsam1, Filip1l, Hras, Zfp677, Lpo, Dzip1, Pfn2, Fgd4, Pllp, Rflna, Tex2, Osbpl6, Amer1, Stx16, Myo5c, Ensa,
Vps13d, Ap5b1, Rims1, Rbfox2, Ndufs2, Cbr3, Tgfbr3l, Elf2, Lamb3, Mtg1, Sumf1, Mettl18, Tapt1, Rad54l, Zng1, Rab13, Naa50, Brd4, Zdhhc21, Phf20, Mboat2, Zfp385a, Cmss1, Grk6, Slc12a6,
Krit1, Mrpl52, Sema4c, Ctnnbip1, Vdac3, Zbtb20, Ighmbp2, Gdpd4, Poldip2, Cdk6, Sfta2, Runx3, Syt6, Cobll1, Sigmar1, AW554918, Sarm1, Ism2, Nuak1, Vdac2, Polr3d, Ncaph, Syvn1, Eif2ak4, Rps6kb1,
Plekha1, Pwp1, Ppm1l, Tmem9, Hltf, Suv39h1, Foxo3, Rbfa, Abhd13, Vwa1, Ncapg, Gm49342, Ak5, Acox1, Ebf1, Micu1, Zfp639, Zc3h15, Rad9b, Rpl4, Col2a1, Ep300, Pus10, Mgat2, Dnali1,
Zfp248, Kdm8, Elp3, Chst14, Zmym1, Gigyf2, Mapkapk3, Kmt5a, Fbxo22, Trim59, Lrrc27, Adgre5, Pip4k2b, Gata1, Hectd1, A930033H14Rik, Sgo1, Poglut1, Eid1, Mas1, Gse1, Nosip, Ccdc9, Sap30, Podxl,
Ubxn2b, Skp1, Trim24, Tcta, Npy, Bcl2, Ppm1d, Snd1, Surf4, Chmp7, Supt3, Ube2v1, Fam161b, Snx17, Prodh, Arhgef1, Ccser2, Rbsn, Acad8, Trhde, Trappc4, Aplp2, Acot7, Clcn2, 1700020L13Rik,
Gm43191, Tmem258, Hcfc1r1, Barx2, Tmem38a, Egr1, Fam222b, Psmd9, Acer2, Emx1, Gpc5, Nup155, Xpo6, Purg, Tmem19, Fbxo34, Fam220a, Nfe2l1, Fam135a, Ube2l3, Nup93, Cuta, Polm, Lsm1, Cep83,
Lactb2, Fhl1, Dicer1, Rin2, Ckap2l, Snrnp40, Pmvk, Tubgcp6, Cfap97d1, Dmtf1, Strada, Braf, Wdr13, Sertad1, Slc35g1, Prkab2, Nme2, Sptbn4, Cxadr, Pde4b, Atp2b1, Caprin2, Izumo1, Slc25a12, Utp15,
Tmem38b, Rsrc1, Dennd4a, Dynlt4, B3galt4, Mad2l1bp, Itprid2, Espn, Prag1, Syt9, Vegfa, Grm2, Zc3h4, Thumpd3, Zfyve21, Slc6a7, Wif1, Gabarapl2, Rbm18, Ppp1r12b, Slc12a7, Pde8a, Tgs1, Gucy1a2, Socs4,
Hgsnat, Zfp451, Btg2, Sri, Pfdn1, Ipmk, Mme, Mctp1, Smarce1, Trim27, Nedd1, Scyl1, Stpg2, Sdc3, BC049762, Llph, Nlrp6, Plac8, Kif1c, Spag17, Pate2, Chek1, Atp5mc2, Cdk12, Mbp,
Trpc4, Leprotl1, Cd63, Rhoq, Rccd1, Atg4c, Eps8l1, Nrbp1, Rabl3, Zfp521, Arhgap19, Pus1, Suds3, Dock6, Slc12a2, Ccdc32, Slc26a2, Tmem179b, Gtpbp1, Nxt1, Abhd17b, Epha8, Pdcd5, Clp1, B4galnt3,
Cdin1, Dmpk, Polr3e, Hspb9, Acat2, Sipa1l3, Amfr, Zfp839, Mydgf, Tmod1, Htra2, Map2k3, Cd2ap, Ubb, Ly6g6c, Zfp706, Vps45, Tvp23a, Whrn, Stbd1, Rhob, Rab14, Ryr1, Lag3, Rps6ka2,
Urb1, Etfdh, Plekha4, Cib1, Nipsnap1, Lynx1, Actn4, Cbln2, Stk32a, Ppp2r1a, Tppp3, Dbnl, Med1, Abl1, Enah, Katna1, Ddx55, Fam193a, Prelid3a, Mob1b, Sgsm2, Sf3a2, Prss16, Zfp148, Ca2,
Mlxip, Rps5, Tmem131l, Ppp2r2a, Rbm4, Odr4, Cfap206, Cnih4, Wsb2, D5Ertd579e, Papola, Glb1, Zfp236, Rcc1, Ppp1r11, Smtn, Gnas, Bri3bp, Nap1l1, Exosc7, Cstb, Vps16, Psmd3, Crygn, Gga3,
Btf3l4, Zfp746, Mt2, Mettl8, Gpr19, Brd8, Zdhhc2, Efhb, Trim41, Tcn2, Spanxn4, Rbm15b, Cpd, Nlgn2, Cd2, Dock5, Arpin, Gata4, Tm2d3, Scap, Exoc5, Crip3, Ahsa2, Gfod2, Nkapd1,
Apbb3, Ndel1, Drosha, Insig1, Zdhhc20, Dennd6a, Cyp4f13, Slc5a9, Tmem41a, Rps6ka6, Aspscr1, Serf2, Tle1, Ppp1r3g, Kif21b, Vps13b, Spata31e2, Piwil2, Gpr83, Mepce, Ago1, Ppp1r14a, Rnf144a, Ppp1cb, Atp6v1d,
Bmp4, Mpv17l, Sirt6, Uqcrc2, Plce1, Bzw2, B3gat1, Alg11, Pmaip1, Pir, Angptl2, Rasgrp2, Naf1, Epg5, Pla2r1, Igsf3, Syngr2, Zwilch, Ywhag, Crem, Hexim2, Gstz1, Zfyve28, Snupn, Cep170,
Xaf1, Nap1l3, Dennd1b, Slc4a11, Srpk1, S100pbp, Hspg2, Khk, Tmem11, Ppef2, Ubald1, Ttll8, Acp6, Basp1, Zbtb7a, Mis18a, S1pr1, Ppp3ca, Spata6, Prrc2b, Dnajb1, Abcb9, Ifrd2, Mtfr1l, Saysd1,
Cdh3, Scp2, Tango2, Ehd2, Chtop, Pdlim2, Gdf11, Zswim4, Fancl, Slc45a4, Sacm1l, Dctn6, Xkr4, Fbxw8, Wdr37, Zscan25, Strbp, Taf1a, Brdt, Fam8a1, Erbb4, Zfp526, Mex3b, Ppp4r3a, Akap11,
Cpt1b, Ppp1r12c, Pcyt1a, Gpatch11, Fbxo27, Bcs1l, Crtc2, Tk2, Bend6, Shc2, Pcx, Mtss2, Hck, Armcx1, Rbm38, Hdgfl3, Dgcr8, Tmem64, Has2, Hlx, Amigo2, Med13l, Atp11b, Cenpw, Trmt9b,
Ctbp2, Kank1, Ccn2, Ccpg1, Fig4, Scara3, Praf2, Flt1, Fam81a, Rabgap1l, Ctdsp2, Fzd6, Alkbh7, Nat8f1, Efcab11, Tes, Ube2e3, Snx24, Ccdc136, Nop9, Nol6, Virma, Rassf5, Dnajc21, Gm21974,
Tmem164, Mcam, Gm21411, Mtx3, Mrpl3, Crabp2, Cttn, Apaf1, Kif6, Slc37a2, Atp5f1a, Stk25, Lrrc3, Rasl10a, Rab23, Siae, Ythdc1, Hnrnpr, Insrr, Zfp26, Itgb3, Dhdds, Esyt1, Zc3h10, Cog6,
Mapk11, Lrp2, Tab3, Diaph1, Nat10, Dedd2, Naa35, Nup133, Synrg, Mrps27, Tmem237, Fam161a, Taf10, Igfals, Gnpda1, Shpk, Pank1, Grk5, Nr1h3, Tex10, Angel2, Syngr3, Zmynd19, Eml1, Castor1,
B4galnt4, Nfkbib, Zfp524, Vstm2l, Sbspon, Gm3625, Taok1, Maged1, Fcho1, Ndufa7, Rps12, Tpx2, Mitd1, Tpp2, Nptn, Kdr, Larp7, Rnf43, Seh1l, Alg12, Stxbp1, Nub1, Ablim2, Ndn, Evi5,
Inf2, Prn, Ppic, Mageb3, Cbr1, Cpne7, Apc2, Psmd12, Klhl18, Cnot4, Kdsr, Ppp2r1b, Scg5, Gps2, Cmtr1, Mecr, Crybg2, Ipo4, Lmbr1l, Cav2, Fundc1, Smim20, Tubb6, Mrpl23, Glipr2,
Uqcc6, Zdhhc17, St3gal6, Prkci, Wdr3, Esrp1, Lrrc75b, Git1, Cnot10, Pcdh17, Crtc3, Nup214, Slc18a2, Ndufa13, Rbm43, Gm20708, Gramd1a, Sowahc, Eps8, Nisch, Gtsf1, Lrp1, Usp25, Adm, Spin1,
BC106179, Exoc7, Dnajc13, Pvr, Pkd1, Trmt2a, Atp8b2, Igf2, Mrpl45, Dstyk, Ubac2, T, Mtus1, B3gnt8, Cdpf1, Irx3, Smpd2, Efna2, Fyco1, Kit, Golga5, Wfs1, Bloc1s2, Slc1a5, Krt80,
Kcnq5, Nipal4, Exosc8, Dnaaf10, Adamts12, Zfr, G6pc3, Fggy, Foxn4, Sec23ip, Htr1b, Ttc21b, Rps17, Akap10, Lrrk2, Fam53c, Zfhx2, Dmxl2, Ntng2, Keap1, Nsun2, Grpel1, Kifc2, Kctd10, Zfas1,
Zfp629, Rab4a, Rnf6, Zfp174, Cd99l2, Golm2, Pigv, Siva1, Eda, Spry4, Tbx20, Crebzf, Tmem60, Rimklb, Plbd2, Gss, Me2, Ktn1, Dnajc3, Fiz1, Exoc8, Klhl26, Arfgef2, Myd88, Cdhr1,
Suox, Kank2, Pus7l, Dync1h1, Bag2, Ccn1, Neurl1b, Clk3, Cyp2r1, Vps36, Gfra3, Fam3c, Simc1, Arid3b, Prrg2, Klf3, Gnb4, Atp23, Acyp1, Zfp661, Tmem87b, Zfp36l2, Abhd12, Alyref, Actr5,
Wipf3, Zzz3, Npm1, Ovol1, Slc20a1, Dut, Gfm2, Gm5089, Tnfaip2, Immp2l, Spr, Afap1l1, Lrp4, Rnf121, Rfng, Btd, Tent5c, Gm43738, Cox6b1, Ankrd35, A930004D18Rik, Rhbdf1, Vasn, Cyb5b, Hint2,
Inpp5f, Entpd7, Plk3, Sec24d, Pex11g, Arnt, Dusp18, Tmcc2, Gucd1, Uqcc3, Cfap57, Mov10l1, Cyp2w1, Atxn1l, Socs5, Zfp408, Champ1, Ahcyl2, Tmem185b, Klc1, Ubxn1, Hdac1, Nkrf, Ankrd27, Suclg2,
Spata2l, Eed, Hap1, Il6st, Cyb561, Ptk7, Jade2, Pitx1, Tspo, Wnt3, Ccdc68, Tmem147, Tysnd1, Polg, Rab1b, Kars1, Ttll7, Slc8b1, Cmtm8, Rapgef1, Plek2, Kirrel2, Ubash3b, Mgat5, Icosl,
Cenpm, Grcc10, Ube2c, Pinx1, Asb13, Klc2, Tefm, Mapk14, Dhh, Mrps15, Nbeal1, Vsig10, Cntnap4, Ddx54, Cbl, Zc3h13, Hacd2, Dcaf8, St3gal4, Chd7, Cit, Grhl1, Fbxl19, Fkbp1b, Zyx,
Brd9, Csrp2, Cacng5, Snx1, Gtf2e2, Rps23, Bcl9, Myc, Derl2, Sf3b4, Ppp2ca, Nbeal2, Ezh2, Sec13, Crlf3, Nr6a1, Snx7, Slc35a4, Tbc1d1, Cep104, Inhbe, Abraxas1, Sdc4, Kcnj4, Slc6a20a,
Abcf1, Brwd1, Mylk, Tmtc3, Gdpd3, Prss36, Hnrnpa3, S100a10, Abca8b, Rps19, Manba, Xpo4, Prpf4, Xndc1, Hps6, Tmem123, Rplp2, Ufm1, Pde5a, Prrt2, Nell1, Nrm, Lrriq4, Pmpca, Vars1,
Gtf3c6, Prpf38a, Cacna2d2, Eps8l2, Pick1, Elk1, Lman2l, Fnbp1l, Pgrmc1, Adck1, Ccdc88a, 4930447C04Rik, Timmdc1, Rnf20, Mtg2, Gpr35, Vps39, Mtr, Nod2, Maoa, Gpc3, Kif5a, Tarbp2, Strip2, Uvssa,
Nsun4, Stn1, Parp12, Zmym4, Terf2ip, Mtmr11, Nsmce1, Sack1f, Proser3, Prkaa1, Eif4a3, Gnal, Sirt7, Dmc1, Atpaf2, Kcnb1, Eif4ebp1, Frs3, Phf21a, Fam171a1, Slc75a1, Psme2, Sfi1, Mcu, Igf2bp3,
Spats2, Gimap9, Tfrc, Zic5, Plin2, Dlgap3, Ormdl2, Gpx4, Dok7, Ap3b2, Ddx50, Zfp583, Slc30a1, Heatr1, Cyp20a1, Spryd3, Tbx3, Mettl25, Trim35, Nrtn, Zfp566, Fbxo47, Rap1gds1, Chac2, Herc1,
Scara5, Dusp16, Psme3ip1, Prickle4, Kalrn, Mtmr7, Usb1, Prpf38b, Hsdl1, Ten1, Dolk, Wdr4, Gstm7, Fbxo6, C2, Rab5c, Kcnh2, Fam53b, Rps3a1, Msh5, Mad1l1, Triap1, Yae1d1, Rnf214, Asb7,
Pde4dip, Set, Ppib, Prdx2, Sema7a, Fbxo30, Arhgef10, Smim43, Cfap221, Lars1, Hhex, Bcap31, Fry, Clcn4, Fras1, Mcph1, Sfmbt2, Sesn2, Plxna1, Hmgcr, Ncoa6, Lratd2, Nvl, Mims2, Pabir2,
Chtf8, Pcgf6, Cdc42ep1, Pde6a, Hibch, Ypel5, Rps13, B4galt4, Srrm2, Cldn12, Siglech, Prim1, Epha5, Wnt5b, Ganc, Tbc1d20, Etl4, Herpud2, Traf6, Lipg, Foxp1, Cd59a, Lmcd1, Dsc2, Zfp318,
Kif16b, Glrx3, Crk, Tceanc, Pcnx3, Akr1a1, Ak9, Snrpf, Usp8, Cracdl, Snapc4, Cct4, Otulinl, Begain, Abca2, Ptpn18, Pkm, Ppp2r3d, Accs, Jph1, Fosb, Top1, Endov, Meis2, Ppdpf,
Rgs9, Ccnc, Rrp7a, Nme6, Faap100, Boll, Ythdf2, Fbxo31, Smyd4, Ring1, AA474408, Gpsm2, Snx6, Cdipt, Csrp1, Slc38a6, Usp18, Zfp386, Cplane1, Cbs, Prr3, Mapre2, Creld1, Slc5a11, Prelid3b,
Eeig1, Anapc5, BC016579, Bhmt2, Prkaca, Klf10, Vstm5, Cd80, Polrmt, Fank1, Mtcp1, Canx, Kif23, Fhip2a, Zfp276, Tmem175, Lrfn3, Gls2, Procr, Cacnb4, Kif11, Dcaf1, Susd3, Zfp768, Ubxn2a,
Tpi1, Fancg, Usp6nl, Plekha5, Med20, Zfp653, Itga2, Slc25a36, Ang, Rpusd4, Tmem109, Gpn1, Cep20, Setbp1, Sfxn5, Fem1c, Slc25a24, Foxm1, Dhtkd1, Lmo4, Ncor2, Eya2, Sema3c, Ccnh, Bcas3,
Galnt18, Txndc11, Emp3, Alkbh4, Xkr7, Mif, Zdhhc12, Adm2, Ifi30, Gabpb1, Ablim1, Mettl21a, Slc25a20, Clic5, Rpe, Knstrn, Plcl2, Erc2, Daxx, Snrpa, Fbxo38, Pgghg, Cttnbp2nl, Ccny, Bysl,
Igdcc4, Ephb3, Asb6, Zpbp2, Slc27a4, Lrriq3, Vstm4, Borcs8, Lrp12, Stom, Add3, Csnk1g1, Sp6, Ccdc3, Lrrc74b, Foxi1, Gnao1, Fnbp4, Ssx2ip, Mrpl14, Alg14, Chmp2a, Cux2, Eif1ad, Wnt11,
Prrc1, Cckbr, Trip13, Alg6, Ttc33, Zfp747, Sf3b1, Grk2, Mdm2, Clta, E2f8, Myl12a, Lrrc14, Tnfrsf10b, Dffa, Kctd2, Nkiras1, Tbc1d2b, Pcnx1, Tep1, Dynll2, Atf2, Mt-Cyb, Tada2b, Lrrfip2,
Trak2, Copz2, Ap2s1, Stpg1, Dtx2, Epm2aip1, Antxr2, Lap3, Ran, Med11, Acer3, Fam89b, Emsy, Cdk5r1, Mpc2, Ccnl2, Aco1, Tceanc2, Elavl2, C2cd3, 1600014C23Rik, Unc13b, Parp4, Myadml2, Vegfb,
4930544L04Rik, Fth1, Relb, Slc25a17, Taok3, Ppp3cc, Ston1, Qars1, Myo9b, Nol3, Marchf10, Arf4, Agfg2, Otx1, 9130008F23Rik, Plekhf1, Tnfrsf22, Tspan18, Gm5475, Anp32b, Fastk, Fnip1, Celf3, Bid, Psmb8,
U2af1, Duoxa1, Nos2, Col14a1, Camk2d, Twf2, Stxbp2, Atp6v0c, Fam120c, Dab1, Tmem200a, Eif2ak2, Atrn, Rbbp4, Celf6, Gstt3, Cdc23, Pld6, Gcc2, Mta2, Hip1, Adk, Serhl, Cers5, Abhd17c,
Mta1, Arrb2, Bora, Mphosph6, Ahctf1, Lratd1, Ccnyl1, G2e3, Ipp, Mfn1, Anapc11, Gsto2, Cd46, Clock, Ppp1r18, Dnm1l, Cited2, Pard6a, Aggf1, Park7, Rnaset2b, Tax1bp1, Sigirr, Rasa1, Nudt18,
Map3k2, Snx21, Nol8, Hnrnpd, Enpp1, Zfp160, Iqsec2, Abtb1, Thbs2, Psmb7, Ptprj, Trappc9, Apc, Tmt1a2, Morc2a, Ndufaf3, Zfp41, Egfl7, Oga, Tmem25, Fam162a, Vamp5, Glul, Klf15, Fam107a,
Cenpf, Celf1, Thrap3, Setx, Treml2, Lama5, Mphosph10, Slc26a11, Ccl27a, N4bp3, Csnk1e, Topors, Foxk2, Lif, Ccnb1, Cdc73, Sys1, Orc2, Il11ra1, Pdcd6, Rad51c, Dusp6, Ddx20, Zfp352, Sec62,
Tmem221, Ncoa2, Cdv3, Trim2, Hoxa1, Arhgef19, Hprt1, Tbc1d7, Creg1, Zfp523, Hook1, Rab17, Ascc2, Esd, Ikzf2, Tdrd7, Pepd, Scn1b, Cep112, Rit1, Pdzd2, Hdgf, Mtmr12, Lmln, Polr3a,
Adap2, 9530068E07Rik, Ski, Pim2, Ctps1, Gid4, Ltbp4, Apex2, Tmpo, Prdm14, Exd1, Ptpre, Dipk1b, Trpm8, Cadm4, Cdc25b, Txndc15, Rbm3, Hpca, Kpnb1, Pex7, Sil1, Prr12, Odf2, Snrpb2,
Rlim, Zfp872, Cebpb, Sp3, Tns1, Znfx1, Rarres1, Ttyh2, Etfa, Nfib, Dusp4, Atxn7l3b, Lcmt1, Cnih2, Igf2r, Man1a2, Sct, Tmem67, Egln1, Nrf1, Tspan5, Serbp1, Pno1, Mbtps1, Brpf3,
Ptpn5, Tap2, Ppp1r10, Ift52, Ackr3, Fndc3c1, Rtf1, Pld3, Lrrfip1, Gda, Pcid2, Slc38a12, Tbc1d5, Fam174c, Gch1, Lrfn5, Itga7, Mgll, Rtn4, Usp32, Pink1, Arid1b, Kirrel1, Chd1, Gm10720,
Ffar2, Med21, Rnf167, Twsg1, Sfr1, Acsl1, Mpz, Vapa, Nipsnap2, Plcb3, Zfp597, Znrf3, Eri2, Aldoc, BC029722, Loxl1, Repin1, Ypel1, Pi4ka, Dpm3, C1ql1, Steap3, Smc5, Frmd4a, Tjp1,
Ptpn1, Mrps18c, Trim17, Rap1b, Zfp64, Arhgef28, Bnc1, Tm6sf2, Jun, Shf, Gstk1, Rpia, Afmid, Ryk, Mical3, Edc3, Gtf2h1, Bsg, Cxcl12, Duxf4, Nmnat2, Rpgrip1, Dlc1, Pdk1, Ncdn,
Psmc3, Colgalt1, Myrf, Gata2, Misp3, Fam76a, Plod3, Dyrk4, H2bc21, Slc61a1, Rab5if, Armc6, Ptges3l, Igf2bp2, Ccdc186, Arrdc1, Rnpc3, Atp5pb, Tgoln1, Cct8, Carnmt1, Sypl1, Morc4, Esf1, Dmwd,
Oxsm, Atxn7l2, Adcy8, Coa4, Plekhh1, Adgra3, Sh3d19, Gm11042, Pak1, Epn2, Hmox1, Pgap2, Lrp6, Patj, Stx17, Tpt1, Sobp, Wipi2, Sdr39u1, Whr1, Kpna1, Dtnbp1, Onecut1, Ramacl, C1qtnf12,
Zfp668, Palm3, Ctdspl2, Mrtfb, Inpp5d, Zfp777, Snx12, Hgfac, Fbxl7, Gjb5, Supv3l1, Pofut2, Naa20, Nup50, Iqcb1, Ndufb8, Pa2g4, Ccr7, Anxa6, Msrb2, Ubqln4, Ankrd42, Nfxl1, Chaf1b, Sez6,
Vasp, Asf1b, Rpp40, Gas6, Gpcpd1, Sirt1, Mrpl18, Fads6, Setd3, Myadm, Rrad, Elapor2, Cdon, Arc, Col9a3, Tcaf2, Tbc1d25, Ptprt, Rnft2, Ndufa10, Plau, Tmem35b, Alg2, Slc2a3, Rpl35,
Pde9a, Mief1, Rin1, Cant1, Lad1, Zbtb14, Scmh1, Ctu2, Ccna2, Wdr17, Sgo2, Timeless, Calu, Hnrnpu, Syce3, Smtnl2, Phkg2, Gemin7, Rexo2, Tlnrd1, Drc8, Tent2, Ulk2, Tnrc6b, Syndig1l,
Hddc2, Rbm27, Kxd1, Ppil3, Eef2, Ciao1, Tmem242, Cachd1, Ifnar2, Mprip, Sh3bp5l, Atp2c1, 1810024B03Rik, Atg101, Peli1, Lmbr1, Gramd2b, Septin5, Rtkn, Wbp1l, Akirin1, Adi1, Hsf5, Pnkd, Fam133b,
Usp31, Zfp663, Eid2b, Nefm, Eif2d, Ppfibp1, Abcb6, Smap1, Adam22, Cnr2, H2-T13, Fancd2os, Acly, Myl6b, Abca1, Htatsf1, Sash1, Khdrbs2, Rbm42, Hspb1, Nr1h2, Setdb2, Kif14, Actr3, Ppp1r35,
Bmp1, D3Ertd751e, Slc34a3, Natd1, Zfp81, Ilf3, Ubl3, Rigi, Rnf213, Mcur1, Josd1, Gm19426, Sesn3, Cdkl3, Nek8, Rpl22l1, Zgrf1, Spmip7, Sgtb, Vwa2, Homer2, Engase, 2310057M21Rik, Spag1, Atl1,
Plekha2, Hmg20b, Arhgef17, Aatf, Fbxo15, Camkk2, Ikbip, P2ry2, Mdc1, Eya3, Rbm46, Slc35e1, Gtpbp4, Akap7, Iqgap1, Prnp, Cdyl, Kcnk6, Nhlrc3, Tmem14a, Card19, Chst3, Morn5, P2rx7, Ap4e1,
Arnt2, Zbtb37, Nol11, Rreb1, Fcgbp, Lin7c, Nudt6, Ptk2, Insyn2a, Trmt5, Palld, Sfxn2, Sertad4, Katnbl1, Mmp17, Fau, Trabd2b, Gprc5c, Mdn1, Unc5b, Dctn3, Hfm1, Zfp189, Ube2e1, Eif4h,
Trappc1, Dppa4, Ndrg4, Nudt8, Sh3bp5, Hnrnpa2b1, Rdx, Lrrc9, Csnk1a1, Pak2, Tcp11l2, Radil, Kri1, Lmo7, Mllt3, Ost4, Dpy19l4, Gale, Reps1, Armh4, Lyar, 4930442H23Rik, Cyb5r1, Snx22, Eef1e1,
L1td1, Klc3, Eef1b2, Hspbp1, Paqr8, Mafk, Cdk5rap1, Smoc1, Umps, Pum3, Eml6, Ephx2, Casp7, Dpagt1, Col5a1, Nectin3, Naa12, Wdr43, Crlf1, Pdia3, Mtch2, Susd1, Fgfbp1, Cdkl5, Chp1,
Cdc14b, Pcbp1, Ebag9, Klhl2, Denr, Ldb1, Pbld1, Ppp1r8, Prr11, Chuk, Mettl13, Erp44, Ccne2, Taok2, Cyhr1, Tmem127, Pcmt1, Tmem209, Ecd, Slc16a10, Tvp23b, Adck2, Ahcy, Rcan2, Spag4,
Polr3b, Syt7, Llgl1, Sh3gl2, Psd2, Npas4, Trpm1, Nt5dc1, Dbndd2, Drc3, Lars2, Apoo, Abca17, Myo9a, Mapk8, Bud31, Epn1, Dcun1d2, Agbl2, Snrpa1, Hoxc8, Ythdf1, Lats2, Avpi1, Rnf39,
Cnot3, Nqo1, Kansl3, Crocc, Smurf2, Selenom, Elovl7, Foxo1, Tiparp, Spg21, Psma4, Nedd4l, Scn5a, Spata17, Chchd4, Nmnat1, Nek5, Epc1, Celsr3, Osbpl1a, A4galt, Dera, Ppp4c, Diras1, Mst1r,
Eif1, Srd5a3, Pitrm1, Rimkla, Pde12, Brat1, Vrk3, Rasal2, Aph1a, Sod1, Bcat1, Mcoln2, Jmjd7, Kdm7a, Kif26b, Tmem167, Htra1, Lamc1, Ndufs3, Bax, Edn2, Lrp11, Prox1, Sympk, Golph3,
Lpcat1, Polr2f, Washc2, Efcab12, Ranbp6, Trp53i13, Hs6st3, Bclaf1, Phlda3, Ddx21, Ero1a, Neurl1a, Ak3, Siah1b, Reep1, Purb, Gipc1, Nop16, Arfgap2, Stk24, Chtf18, Proser1, Rpf1, Cdca7l, Lcorl,
Zfp563, Cs, Slc25a27, Pdpr, Mmgt2, Ddit4l, Trmt6, Tasor, Fam89a, Acox3, Sart3, Glis2, Ntn4, Slc30a3, Fbxo25, Acp2, Fhod3, Dip2b, Zfp85, Cd164, Rab2a, Nnat, Aldh9a1, Alkbh8, Timcc,
Zscan21, Ptprf, Tlk1, Ppox, Gcnt2, Fabp3, Prkcb, Cfap263, Icam5, Emp2, Xpc, Msh6, Ccnl1, Pecr, Psmg1, Fyttd1, Duoxa2, Il27ra, Gar1, Kdm3a, Phf21b, Tmem240, Ppp1r2, Kcnip2, Col8a2,
Cers1, Ppp1r14b, Psmd5, Camk2g, Slc12a4, Nubp1, Ddi2, Insm1, Elovl1, Aifm3, S1pr3, Acp7, Pgrmc2, Trp53inp2, Cpeb2, Erich2, Pik3ip1, Utp14b, Sfswap, Abhd4, Slc39a7, Mrpl15, Ccdc116, Tamalin, Kctd19,
Pdik1l, Caml, Fli1, Tshz3, Lrba, Son, Eml3, Prdm10, Snrpd2, Senp2, Cldn1, Rnaseh2b, Pheta2, Kctd15, Rad18, Eif4enif1, Ptp4a1, Frmpd1, Glyr1, Dgkq, Col1a1, Uba2, Stard5, Ddx39a, Celf4,
Fam181a, Aco2, Nup188, Kdm4b, Abca7, Steap2, Usp42, Kat6a, Bmp8a, Pfkl, Cyp51, Elmod2, Diablo, Cdk1, Casp6, Qng1, Rida, Hmmr, Polr2h, H2-Q10, Gm9978, Gab2, Tnrc6c, Smarcd3, Sel1l3,
Gramd2a, Gbf1, Ncapg2, Pik3c3, Ntpcr, Rab8b, Ccdc50, Tgfbr1, Pacrg, B4galt6, Hus1, Smad5, Il23a, Rab11fip2, Ccdc83, Stmn1, Ccdc40, Pcsk7, Ppp1r36, Fam241b, Cd9, Acvr2a, Efhc1, Dimt1, Rita1,
Ly75, Gorab, Rbm17, Sema4a, Galr2, Itga2b, Nsg1, H2ax, Ube2j1, Clk1, Tm9sf1, Naxe, Cpne1, Gclc, Ube3c, Eef1d, Zfp830, Isyna1, Klk12, Fn1, Galk1, Rassf4, Epb41l4a, Or51f23, Odad3,
Hacd3, Osbpl2, Rpl31, Septin8, 4921504E06Rik, Dvl2, Crmp1, Ctdp1, Calcoco1, Fmo5, Unkl, Sema3f, Rai2, Chrna4, Slc43a1, Nfkbia, Tln2, Cnpy4, Ints12, Sec61a1, Xrcc4, Rnf10, Nefh, Morc3, Adamts7,
Tada2a, Fgfr1op2, Camk2n1, Rps23rg1, Skic8, Tmem214, Enpp5, Dnajc16, Otud6b, Cchcr1, Itpripl1, Chfr, Prickle2, Wdr53, Atraid, Rps6ka1, Lrrc51, Shb, Tert, Phf5a, Suv39h2, Gpx1, Dpysl4, Ubap2, Slc25a35,
Ufsp1, Vti1a, Lama3, Appl1, Ssbp2, Rnf41, Smarcd1, Ankrd52, Nln, Pigx, Tcfl5, Mycbp2, Cnih3, Zmiz1, Mageh1, Galnt4, Ift54, Nr4a3, Cbx1, Smoc2, Vps51, 6820408C15Rik, Srbd1, Zc3h18, Pofut4,
Smyd2, Mov10, Mapk6, Meiosin, Plekhm3, Il1r1, Sgpl1, 2510039O18Rik, Atp1b1, Rcl1, Ell2, Wsb1, Cdk5rap3, Ggn, Chd6, Zfp507, Mpst, Klhl21, Dnajb14, Padi6, B3glct, Tbc1d13, Smarcc2, Zfp607b, Abcc3,
Cbfb, Nxnl2, Dus4l, Atp5f1c, Rasgef1b, Mdm4, Lhfpl5, Zfp763, Trnau1ap, Zyg11b, Apbb1, Pgpep1, Cnn3, Rusc1, Hdlbp, Wdtc1, 6030498E09Rik, Malsu1, Prmt5, Chka, Mier1, Pdxdc1, Mrpl13, Cyb561d1, Wdr47,
Ctnnb1, Esco1, Plscr1, Xpr1, Zfp51, Calb1, Cdc20, Sbf1, Nutf2, Thoc1, Plagl2, Spata25, Slc25a39, Map1b, Tmem218, Mast2, Tmem65, Tex22, Brap, Cenatac, Upf2, Gm17581, Vps37b, Nt5c2, Dhx32,
Slc35f1, Tbc1d17, H2bc14, Rab7, LTO1, Trip4, Gnai3, Raph1, Gsk3b, Rab10, Coro1c, Rac3, Eif1b, Chpt1, Plxna3, Cry1, Itsn2, Zfp658, Cpq, Snap25, Atad3a, Cyrib, Bnip3, Scpep1, Grid1,
Barhl1, Bard1, Ptges3, Otub1, Pierce2, Tbc1d23, Kctd9, Ewsr1, Bcl2l12, Afg3l2, Arhgdia, B3gnt5, Gm20422, Tap1, Nfkbiz, Gfpt2, Kdm2b, Sos2, Pgf, Samd4, Trim42, Kidins220, Homer1, Dnajc30, Ptpn23,
Rnaseh2a, Il13ra1, Mrpl2, Zfp579, Slfn5, Tlx2, Irf7, Dusp2, Eif2s1, Laptm4a, Prss35, Gdnf, Crtc1, Vwa3a, Vps13c, Ift172, Nanp, Ccdc59, Zfp867, Dennd2c, Kcnk2, Plcxd1, Acvr1, Psmc2, Usp3,
Psmb4, Irgq, Dars2, Eif4a2, Cln3, Sgk3, Uchl1, Dcakd, Best2, Fstl3, Lmo2, Ndufaf4, Zfp810, Gtf2h5, Cript, Snrk, Acy1, Blvrb, Acss1, Nfyc, Thap4, Anxa5, Vps13a, Pkn1, Nfyb,
Capn2, Scube3, Zfp652, Kcnma1, Naa30, Exo5, Chid1, Ntn1, Zfp473, Ppa2, Uchl5, Map2k1, Rab21, Myo3a, Lnpk, Shisa5, Lck, Mcm7, Lipt1, Trim36, Alg13, Pip4p2, Ccdc138, Abcd4, Prdx4,
Cc2d1b, Mb21d2, Hnrnpf, Gprin1, Fkbp8, Mrgbp, Spag9, Jmjd4, 9430015G10Rik, Dnajc2, Ctr9, Cyp4f17, Epb41l4b, Spryd4, Cdc37l1, Cct6b, Slc5a3, Zcchc2, Wdhd1, 2010109A12Rik, Cep170b, Cactin, Rgl2, Acbd3, Ttc19,
Marchf3, Ostc, Atp10a, Egf, Adora1, Fam199x, Banf1, Sh2b2, Spata4, Nif3l1, Kazn, Bcl11b, Dis3l, Msto1, Akap8, Scamp4, Traip, Dusp22, Oma1, Dlg1, Slc6a6, Grm8, Map1s, Oplah, Tsc1,
Sh3pxd2b, Paxx, Mrfap1, Rab12, Pank2, Rarg, Stard10, Perp, Chordc1, Evi5l, Thoc2, Rnf11, Cstf3, Grpel2, Cln8, Tm4sf1, Lyrm7, Tcte2, Ralgps1, Vps11, Ier3, Epb41l5, Tra2b, Fbxl5, Afap1,
Dr1, Id1, Pih1d1, Sdha, Mad2l1, Rhof, Tgfbrap1, Eef1akmt3, Szrd1, 1500011B03Rik, Rnf13, Eef1akmt2, Mfsd8, Klhl35, Erfe, Nt5c3, Cep44, Sppl2b, Atp11a, Wrnip1, Fmnl3, Slc39a3, Ap2b1, Slc29a4, Cpeb3,
Mef2b, Vac14, Pip5k1b, Ppfibp2, S100a11, Ppwd1, Dnajb2, Taf13, Syt5, Kcnh3, Rpl21, Jkamp, Ptk2b, 4930503L19Rik, Rb1cc1, Mospd3, Fstl5, Atp2b2, Abcc5, Bmp7, Ndufa12, Ifnar1, Dmxl1, Neu3, Ppp1r13l,
Arhgap33, Zfp219, Ftcd, Vgll3, Nudcd1, Atg13, Nup107, Hnrnph3, Phldb3, E2f1, Zfp322a, Pex14, Prorp, Tmx3, Ccdc149, Slc22a4, Spata20, Sco2, Ccdc24, Kcng1, Taf1d, 4931422A03Rik, P4ha2, Chchd2l2, Rasgrf1,
Relch, Mindy4, Minpp1, Srrm4, Vamp3, Kmt5c, Trafd1, Pttg1ip, Abcf3, Arf5, Cdca5, Dpp6, Srpk2, Zfp984, Smim30, Slc49a4, Cntrl, Specc1, Rps20, Tbx21, Tmt1a3, Rbl1, Hmgcl, Mrnip, Smg8
